Gene list: GOBP_ALKANESULFONATE_BIOSYNTHETIC_PROCESS
Species: Homo sapiens
Database: MSigDB 2026.2.Hs, GO biological process
Description: alkanesulfonate biosynthetic process
Exact source: GO:0046305

Members (6):
- CSAD (cysteine sulfinic acid decarboxylase)
- FMO1 (flavin containing dimethylaniline monoxygenase 1)
- ADO (2-aminoethanethiol dioxygenase)
- CDO1 (cysteine dioxygenase type 1)
- FMO3 (flavin containing dimethylaniline monoxygenase 3)
- LRRC58 (leucine rich repeat containing 58)
